Gene set: EFO21
Species: Homo sapiens
Database: Harmonizome dataset CCLE Cell Line Gene Expression Profiles
Description: disease: cystoadenocarcinoma (Cell Line Ontology, CLO_0002892)
Set type: cell line
Association: gene-cell line associations by differential expression of gene across cell lines
Measurement: gene expression by microarray

High expression (376):
TNFSF18, RIPK2, ZNF449, TUFT1, SHISA9, EDN1, IL1A, ZFAND3, TGM7, PDE7B, ZFAS1, RNF144B, ZNF777, LSG1, LAMP3, KRT27, SNHG12, CLDN16, ZSCAN26, FGF18, SENP5, TRIM25, TRIM8, HSPA12B, FYTTD1,
NUAK1, RRAGB, TAFAZZIN, PLVAP, HHEX, KNOP1, PAK2, HSPG2, CDV3, HDAC7, ZNF425, ZNF512B, DDX49, BET1, RPL35A, DKC1, JMY, XPO6, KANSL3, PAWR, NRCAM, APBB3, SNX24, ZNF280C, WRNIP1,
SNORA25, FAM3A, USHBP1, RTL8A, ZNF185, EIF4A2, HYOU1, NCBP2, ARAP3, PYCR2, UTP14A, SPIRE1, QTRT1, ATF6, SIRT5, CDC42EP2, RIMS1, PLK3, EEF1E1, HOXD3, SARNP, DNAJC7, FNDC3B, TAF1D, CDH5,
TMIE, BOD1, TSPAN15, PABPC1L, TGFBR2, DEXI, IRAK1, ANAPC13, PDE9A, C3, USP25, NNMT, ACVRL1, OSCAR, ECSCR, CEBPG, LYRM1, RAD23A, NIFK, SCN8A, ZNF639, PTX3, EIF3J, SNAPC1, WDR74,
FBXO42, NCK1, NKIRAS2, SLFN5, PIP5K1A, RASL12, NSAP11, VMA21, DDIT3, IVD, LINC00174, SCAND3, FEZ2, SRP19, ENTREP2, FBXW4, MTMR10, PAK1IP1, SNHG11, LOC100268168, SMIM13, TNFRSF10B, LOC100129098, TUBE1, AARS1,
OCRL, YEATS2, ZNF282, LOC728730, EPHA2, UBXN7, ARHGEF28, SELP, MSANTD4, ZPR1, GADD45A, PTTG1IP, CBX8, VPS35L, GCNT2, CP, IGF2BP2, OSGIN2, HKDC1, HOXD1, BFAR, TAF15, RASSF8, NFRKB, TMEM222,
PPP1R2, CLDN11, ACAP2, DHX36, SLC25A36, CSNK2A2, ATF1, MINDY2, ZNF391, CLDN1, HOXB9, SESN2, CXCL1, TES, TMEM216, SHISA3, LOC100288911, HOXD4, DCUN1D3, GRPEL2, COQ7, CREBRF, NFE2L2, GSPT1, RRN3,
INPP5E, DNLZ, GPR27, CDH6, CTF1, DNAJC19, GPX3, CD99L2, EPB41L4A-AS1, RNF41, CUEDC1, NCKAP5L, SLC22A15, CDK17, PCIF1, NSMCE1, AASDHPPT, C2CD2L, ETV5, DNAJB9, SPOP, BCAP31, SHMT2, YPEL3, SGCG,
ALG13, PVR, TBC1D8, GARS1, SPATA20, ZC3H8, UBE2Z, RAMP2, GPRC5B, PRSS37, LONP1, ITPK1, SLPI, PPP1R21, SLC13A3, PTPN14, SOX17, YJEFN3, CLEC16A, MAP1LC3B, JMJD4, LGALS14, EYA4, RPAP2, SREK1,
TNFRSF12A, RNF168, NMUR2, BUD31, TCN2, XIAP, SNHG1, TTC9C, GTPBP2, RIOK1, ZNF768, CTH, CDK5RAP3, DCDC2, DVL3, GPR20, RANGAP1, SARS1, RPP40, SLC66A1LP, DNASE2, TP53, LPP, GNGT1, WIZ,
GDA, LOC646214, NAA10, ZBED3, PDRG1, PDPN, IDO1, CFP, CEBPB, LOC100505650, BCL2L1, MIA2, OSBPL10, NR2E3, GATAD1, TFB2M, NMD3, SLC6A9, EIF4EBP1, DPPA2, REXO2, MECP2, BEND7, CHAC1, PDGFB,
DHX57, TOM1L1, SIAH2, SPINDOC, LOC100507670, EXOC6, KLHDC7B, ZNF275, NLRX1, SLC38A2, RNF214, CXCL8, ITGB3, TAS2R5, ADAMTSL3, NEDD9, EOLA2, PCNX2, LAMC3, RXFP1, RFPL1, RNF32-DT, PCYOX1L, LCN12, PRR22,
TIMM9, ROBO3, IVNS1ABP, CCN2, ENOX2, TIMM44, FLYWCH1, ARHGAP29, ZC3H12C, SPON1, UCKL1, RELA, HDAC9, SH2D1B, LYRM9, RIOK2, RPF2, EPB41L4A, ENDOU, SERPING1, DMGDH, WNT7A, LINC02877, DLG1, CCDC50,
ARHGEF2, DRC12, SRGAP1, ATP6AP1, PAX2, PSMG4, TFPI2, LEFTY1, CD177, ZNF333, CD40, PTCD2, NOP16, RUSF1, WDR53, TTC19, LOC100130502, IGF2BP2-AS1, PLAC8L1, MAML2, COL18A1, ANKRD1, SNHG8, PIGX, LOC100506354,
APLP2, PEX10, TMOD1, FILIP1, BEST1, TIE1, ZNF662, MNX1, COL4A1, LEMD2, EGFL7, XRRA1, KPNA4, DOCK6, CTTNBP2, ACSM3, SRPRA, TAF7, RHEX, DIPK1B, MLST8, ZNF317, FDX2, FLJ31104, IQCK,
TPK1

Low expression (437):
SPPL3, EIF4E2, GAPDH, ARMC1, ZNF787, TPI1, NDUFA9, AVL9, ADIPOR2, SPCS3, RLIG1, TMEM60, UBE2N, PHTF2, ANKRD34C, NDUFA12, ERVFRD-1, CNMD, SNTN, PUM2, GLT8D1, POC1B, NBAS, OR5V1, KDM5A,
RSBN1L, UBA3, YWHAG, FDFT1, TREML1, MDH1, FUBP1, PPP1R7, OR1G1, SUMO4, DNAAF10, MED4, LPCAT3, MYT1L, SLC38A12, UBE2R2, NR2C1, PASK, MAGOHB, SUGT1, HTN1, PDE7A, ERICH3, UGGT1, JMJD6,
CENPO, MSMO1, DTYMK, ODF1, PTRHD1, WNK1, MDH2, RAD1, COPS9, BAZ1B, SPRR3, TCEAL2, SNRPD3, MAP3K1, COPS5, ETFDH, MYT1, GATB, LIN52, NUDT1, MED11, IFNA16, KBTBD4, SF3A1, SELENOK,
ING2, HDLBP, ATG4B, LOC730101, DDX47, C4orf46, RRM1, DLEU2, ZNF143, UBAP2, YTHDF3, GIGYF2, DUSP11, CMTM5, HIGD1B, CSNK1G1, VRK3, GABRA5, PRORP, RFC2, ASB15, NCAPD2, C20orf141, M6PR, CKAP2,
INTS8, CDS2, MRPL42, GRB2, SPTA1, SPDYE1, ACKR1, IL12B, RBM19, ARL6IP5, RBX1, LOC100506790, MRPL51, GPSM2, VCPIP1, ODAM, VCP, ZNF586, FTSJ3, KPTN, NECAP1, RPL27A, LOC400654, TPPP, COPS8,
PSMC5, ABCB9, MYSM1, BRWD1-AS1, LINC00471, SI, HJURP, SETDB2, CPNE4, APAF1, LSM3, NSL1, ATF7IP, PCNA, ARFIP1, RABIF, EIF4EBP2, CMAS, ATP2B1, RAB2A, KPNA3, STRIP2, TTC31, TULP4, PRIMPOL,
FAM81B, CDCA3, ADAM6, RPA3, SNAPC3, RDH11, MAS1L, COL22A1, JAKMIP2, PDCL, MTERF4, IFNAR2, NBR2, MGC15705, METTL25, SLC25A17, NDUFA10, MC2R, FOXM1, TMEM121B, OFCC1, OGG1, IDI1, CYP2C19, SNRPD2,
ZCCHC4, TPD52L3, DONSON, OR51B4, MAGEC2, MED25, NEK9, SON, CLN8, NUP37, TTLL5, ZMYND10, CRACR2A, LOC100506258, TIPE1, KIAA1210, FBXO41, C22orf23, INTS6, CFLAR-AS1, PRR16, FGD6, DTHD1, CCDC9, SLC25A1,
CRADD, FANCF, PPID, NUP155, RPTOR, KCNQ1OT1, KRTAP4-9, ERC1, UBE2L3, IGHV1-46, MAEA, HILPDA, PPP2R2A, CLEC4F, OR10A3, SPATA42, BPGM, RTTN, CYP2C8, UBE2T, CASP3, CD1A, LOC283856, UBQLNL, EMG1,
GLE1, H4C13, PPP3CB, CSMD2, EMC10, ZDHHC20, ADAMTSL1, TMEM80, FERRY3, FRMD1, ABCE1, DDT, AREL1, NARF, LINC00486, GCNT7, ALG12, ENPP7, TIMM21, CSRP3, LSM5, ABHD6, PSMC3, CCDC77, LIG1,
SLC17A1, YWHAH, SERTAD3, BEND2, FOXJ2, HTRA2, PAQR4, FGF14, HSDL2, CRHR2, IL2, ITPRIPL1, POLA1, HCCS, CENPU, TMEM101, FGD5-AS1, HAPLN1, ZNF501, TCHP, KRTAP4-4, CCNF, POR, HSPBP1, TRIM4,
LCP2, TXN, RPL38, ZBED6, WDR82, SLC31A2, TSLIG3A, DNAJA1, QARS, TRIP4, HES7, MRAP2, C2CD3, CEP83, GRIN2B, PRDM9, PSMB3, SMTN, JPT1, TMEM38B, FLJ39080, POU2AF1, NEK2, MTFR1, RALGPS1,
DYNLL1, ISLR2, INHBA, L3MBTL2, SPCS1, NPY1R, BIRC6, GLCCI1, IRF2, BTNL2, KPNA2, FSTL5, CDK5RAP2, TTC22, TMEM131L, DCLK3, PBRM1, DNAJC30, MEIS2, HSPB9, TRPM6, MIR4453HG, SIT1, SPOCK3, FASTKD5,
INTS2, BRCA1, TNIP3, TRIM78P, RTN4RL2, PHB2, NDUFB8, SKP2, PSD2, LINC01561, THOC7, IPO9, BRD10, MS4A5, TNFAIP8, GPC5, CD93, MLF2, ELL3, GGTA1P, GUCD1, SAMM50, RRM2, CREBL2, TMEM225,
DHRS1, C18orf54, WDCP, NT5DC2, TASOR, BUB3, CIMAP3, SSTR1, ABHD14A, CHD4, CCDC27, TMEM167A, CSPP1, TPST2, EIF3L, ELOVL6, HMGB1, FGF20, TRIM62, PLP1, LOC339298, ZNF655, CCDC32, CYBC1, ATG16L1,
MIER1, VAMP1, CKS2, HPD, HSP90AA1, RANBP6, RAD51AP1, TNPO3, ZC3H4, NLRP2, PPP1CC, SF3B6, STAB2, ACO2, GTSE1-DT, NUP85, BPI, HAS2, PDS5B, NRXN1, ATG9B, SLC71A2, ADAMTS3, C7, HDDC3,
SCML2, PIF1, CTNND2, HOXC5, FAABTP, COX7A2, LRRC73, SNTG1, LOC148696, EIF4A3, OR2M4, FN3KRP, HPF1, COMMD9, ALAD, PAPSS1, ABHD2, PFKFB4, ZFYVE26, CCDC38, LOC100506827, ARB2A, INSIG1, DNAJC27, VCF1,
PDK3, SIRT7, NAGA, PDE12, PPP1R12B, SPAG17, SPMIP9, PIM2, ATP10B, GPRC5D, OPN3, ACAT2
